protein secretion: normal
Candida albicans SC5314, Candida Genome Database phenotype annotations

Transport of proteins out of the cell by fusion of a membrane-bounded vesicle containing the proteins by fusion of the vesicle with the plasma membrane.

Genes whose perturbation gives this phenotype (3):
- SEC14 (phosphatidylinositol/phosphatidylcholine transfer protein): null, heterozygous diploid, classical genetics PMID:8896277
- PEP7 (Pep7p): null, heterozygous diploid, classical genetics PMID:17005990
- MYO5 (myosin 5): null, homozygous diploid, classical genetics PMID:15470256
